# regulation of circadian sleep/wake cycle

Organism: Danio rerio
Source: Gene Ontology annotations
Aspect: biological process
Evidence codes: IMP mutant phenotype

Any process that modulates the frequency, rate or extent of the circadian sleep/wake cycle.

Genes annotated directly (1):
- dhx30 (DExH-box helicase 30): acts upstream of or within, IMP PMID:34020708

Further genes annotated to more specific terms (4):
- npy (neuropeptide Y)
- parp1 (poly (ADP-ribose) polymerase 1)
- pitpnc1a (phosphatidylinositol transfer protein cytoplasmic 1a)
- tgfa (transforming growth factor, alpha)

Identifier: GO:0042749
Parent terms: is a regulation of circadian rhythm; is a regulation of behavior
Regulates: regulates circadian sleep/wake cycle
Child terms with annotated genes: regulation of circadian sleep/wake cycle, wakefulness (1); regulation of circadian sleep/wake cycle, sleep (3)
